TTC21B-AS1
Homo sapiens, Enrichr library lncHUB lncRNA Co-Expression

Set type: genes whose expression correlates most with the named gene across public RNA-seq samples
Resource: https://amp.pharm.mssm.edu/lnchub/

Genes (100):
ACAD11 ADGRL4 AGBL3 ALPK2 ANGPT2 ANGPTL4 ANKRD33B ANXA4 ARHGAP42 ASPA BIVM BNIP3 BNIP3L C5orf15 CCDC146 CD70 CDK18 CLEC18A CLEC18B CLEC18C CNDP2 COL23A1 COXFA4L2 CRIM1 CRYZ
CUBN CYP2J2 DAB2 DARS1 EGLN3 ENPEP ENPP2 ENPP3 EPB41L4A ESM1 FAM13A FBXL5 FBXO16 FBXO17 FLT1 FOXJ3 GAL3ST1 GALNT14 GPR4 HAVCR1 HILPDA HPCAL1 INSIG2 INSR ITGA1
KANSL1L KDR KRABD3 KSR1 LEPROTL1 MYOCOS NPHP3-ACAD11 NPR3 NRIP2 NRP1 PDGFD PECAM1 PFKP PLIN2 POFUT4 PREPL PRKAA2 PTER QRFPR SEC14L6 SEMA5B SLC15A4 SLC16A12 SLC16A4 SLC17A3
SLC22A2 SLC28A1 SLC2A5 SLC37A4 SLC3A1 SLC5A10 SLC6A13 SLC6A3 SLCO4C1 SMPDL3A TAL2 TLR3 TM4SF18 TMCC1 TMEM140 TMEM37 TNFAIP6 TNIP1 TSPAN12 TTC21B UBA5 UGT2A3 VCAM1 ZNF320 ZNF395
